Bone marrow_CT2_basophil
Homo sapiens, Harmonizome dataset HuBMAP ASCT+B Augmented with RNA-seq Coexpression

Set type: cell type
Association: gene-cell type associations from curated genetic association studies
Measurement: association by various assays and literature curation

Genes (7):
- CLC (Charcot-Leyden crystal galectin)
- CPA3 (carboxypeptidase A3)
- GATA2 (GATA binding protein 2)
- HDC (histidine decarboxylase)
- IL3RA (interleukin 3 receptor subunit alpha)
- IL5RA (interleukin 5 receptor subunit alpha)
- MS4A3 (membrane spanning 4-domains A3)
